GO Biological Process Annotations 2023
Organism: Homo sapiens
Source: Harmonizome
curated annotations of genes with biological processes

maintenance of DNA repeat elements: AXIN2, MSH2, MSH3, MSH6, RMI2, TCF7L2
  Any process involved in sustaining the fidelity and copy number of DNA repeat elements. (Gene Ontology, GO_0043570)
mitochondrial tRNA 5'-end processing: HSD17B10, PRORP, TRMT10C
mitochondrial RNA 3'-end processing: ELAC2, HSD17B10, PNPT1, SUPV3L1, TRMT10C, TRNT1
  Any process involved in forming the mature 3' end of an RNA molecule transcribed from a mitochondrial genome; occurs in the mitochondrion. (Gene Ontology, GO_0000965)
cap1 mRNA methylation: CMTR1, CMTR2
  Methylation of the ribose of the first nucleotide of a 5'-capped mRNA. (Gene Ontology, GO_0097309)
snRNA import into nucleus: RAN
  The directed movement of snRNA, small nuclear ribonucleic acid into the nucleus. (Gene Ontology, GO_0061015)
negative regulation of SNARE complex assembly: ANKRD27, PRRT2
  Any process that decreases the frequency, rate or extent of assembly of the SNARE complex. The SNARE complex is a protein complex involved in membrane fusion; a stable ternary complex consisting of a four-helix bundle, usually formed from one R-SNARE and three Q-SNAREs with an ionic layer sandwiched between hydrophobic layers. (Gene Ontology, GO_0035544)
regulation of polysome binding: DHX9, EIF4G1
rRNA export from nucleus: NPM1, TSC1
  The directed movement of rRNA from the nucleus to the cytoplasm; the rRNA is usually in the form of ribonucleoproteins. (Gene Ontology, GO_0006407)
short-term synaptic potentiation: SYT7
cellular response to temperature stimulus: CLU, HTR2B, KCNK4
  Any process that results in a change in state or activity of a cell (in terms of movement, secretion, enzyme production, gene expression, etc.) as a result of a temperature stimulus. (Gene Ontology, GO_0071502)
paraxial mesoderm morphogenesis: SMAD2
  The process in which the anatomical structures of the paraxial mesoderm are generated and organized. (Gene Ontology, GO_0048340)
pre-B cell differentiation: ATM, LRRC8A, RAG1, RAG2
  The process in which a precursor cell type acquires the specialized features of a pre-B cell. Pre-B cells follow the pro-B cell stage of immature B cell differentiation and undergo rearrangement of heavy chain V, D, and J gene segments. (Gene Ontology, GO_0002329)
regulation of GTP binding: ARHGAP28, ARHGEF7, CLN5, CSNK1A1
rRNA acetylation: NAT10
mitotic DNA-templated DNA replication: RECQL5
MHC class Ib protein complex assembly: TAPBP
regulation of mesoderm development: CER1, MIXL1, PUS7, RPS6KA6
  Any process that modulates the frequency, rate or extent of mesoderm development. (Gene Ontology, GO_2000380)
TORC1 complex assembly: PIH1D1
MHC class I protein complex assembly: CALR, PDIA3, TAPBP, TAPBPL
glycophagy: RB1CC1, STBD1
RNA polymerase I assembly: PFDN5
regulation of modification of postsynaptic structure: RHOA
DNA replication, Okazaki fragment processing: DNA2, LIG1
  The DNA metabolic process, occurring during lagging strand synthesis, by which RNA primers are removed from Okazaki fragments, the resulting gaps filled by DNA polymerization, and the ends ligated to form a continuous strand. (Gene Ontology, GO_0033567)
UDP catabolic process: ENTPD4, ENTPD5, ENTPD7
  The chemical reactions and pathways resulting in the breakdown of UDP, uridine (5'-)diphosphate. (Gene Ontology, GO_0006256)
lateral mesoderm morphogenesis: TBX20
short-term memory: CALB1, CHRNA7, CUX2, NPAS4, SLC2A4
  The memory process that deals with the storage, retrieval and modification of information received a short time (up to about 30 minutes) ago. This type of memory is typically dependent on direct, transient effects of second messenger activation. (Gene Ontology, GO_0007614)
positive regulation of miRNA processing: BMP4, DGCR8, TGFB1, TRUB1
RNA repair: ALKBH1, FTO
  Any process that results in the repair of damaged RNA. (Gene Ontology, GO_0042245)
RNA localization to chromatin: HNRNPU
lateral mesoderm formation: TBX20
  The process that gives rise to the lateral mesoderm. This process pertains to the initial formation of the structure from unspecified parts. (Gene Ontology, GO_0048370)
